autosomal dominant nonsyndromic hearing loss 4A
Homo sapiens, GenCC gene-disease validity submissions

Identifier: MONDO:0010915

Genes (1):
- MYH14 (myosin heavy chain 14): definitive (autosomal dominant, Ambry Genetics); strong (autosomal dominant, Labcorp Genetics (formerly Invitae)) PMID:15015131 PMID:15845534; strong (autosomal dominant, PanelApp Australia) PMID:15015131 PMID:25719458
